# HMG20A (high mobility group 20A) (part 2 of 2)

Organism: Homo sapiens
Source: GTRD 20.06
Method: at least one ChIP-seq meta-cluster of the factor in the promoter, -1000 to +100 bp from the transcription start site

Bound genes, continued:
ENSG00000266304, LINC01960, ZNF3, ANKRD46, CHIAP1, SMC3, CERS2, BHLHE40-AS1, ENSG00000238018, EIF3K, CFAP96, GRK6, UGT2B11, ENSG00000282836, ENSG00000111850, C8orf82, ZNF316, KIAA1671, AC012506.2, PTPRN, PLXDC1, MBOAT7, RPL21P42, F2, SARM1,
KIF16B, IPO9-AS1, LINC00635, SLC60A1, CERCAM, DNAJB14, MAP3K3, ACADVL, CDC42EP4, SNAP29, DIAPH1, TYMS, ZNF592, ENSG00000213946, KDM4C, LINC01619, AL139120.1, TCP11L2, MAN2A2, COIL, TBILA, AC006960.3, NPY6R, TCHP, SPOCD1,
ZNF28, MRPL40, SLC61A1, NAPG, STOML1, SCAT1, ZNF641, ENSG00000271380, RBMS3-AS3, TRIM44, SERPINA1, ENSG00000258373, CARD16, ST3GAL1, PTPN23-DT, PPP2R3B, ELANE, MIR4425, LGMN, MBLAC1, AC020891.2, ENSG00000227014, GPR108, PIK3R1, AL031274.1,
MIR100HG, ZNF232, ATG2A, ABCC3, TMEM182, DUSP19, ZMYND11, SLC38A4, ING4, POLR1G, SEMA4C, RPS2, BTG1, MPP7, NSUN3, SMG1, CDC34, DENND10, ENSG00000260828, AL358115.1, RNVU1-19, AC020978.4, PALMD, LINGO1-AS1, MOB4,
AC145124.1, GGACT, GTF2A1-AS1, ARHGAP18, TCAM1P, LBP, ENSG00000231988, XPO6, RPS27A, SNHG8, ENSG00000250244, CMTM8, RBM45, EPHA1, DNAJC3, VTN, ENSG00000255145, ENSG00000231113, CATIP, ENSG00000267477, RPL22P19, GET1, CLHC1, SETD5, MAST4,
KLHDC2, PCCA, LMBRD2, IGF2, NEMP1, ANLN, NDUFC2-KCTD14, MAP2K1, RNA5SP21, GSAP, BAIAP2L2, ENSG00000255966, RBBP6, SLC46A1, LFNG, AL807757.2, RPL12P3, ARL5B, IPO8, ENSG00000262633, AC068724.1, RCAN1, LMTK1, AC087521.3, AL049612.1,
FGD4, NANOGP8, UBE2B, VPS36, AC010451.2, ZNF286A, SUN2, RNU6-1013P, XTBD1, RN7SL692P, LRRC1, AP001178.1, C11orf68, ZNF366, ARHGEF10L, SCAND3, AQP10, CERS5, PPM1B, MIR4437, LINC00870, ENSG00000214796, ENSG00000232874, SNORA50C, NBR1,
TIGD1, LINC02331, SERPINA12, AC002310.2, BPIFB1, SMPD4, POGZ, TCF4, AC245014.3, PRIMPOL, VPS13C, ZNF813, FRRS1, SNHG7, RNVU1-2A, ZFAND2B, AL109811.4, ORM1, CLASP2, DCTD, PIK3CB, HTT, ENSG00000141979, PIK3CA, JRKL,
DHX8, ENSG00000272502, SP110, GGH, ENSG00000229906, ATXN2L, UGT2A3, AC233280.1, VPS72, PGS1, AC010997.3, RUVBL1, STEAP2-AS1, CXCL17, AC026471.4, R3HDM2-DT, COX6B1P6, NME4, MTMR10, AC084018.1, DDC, AC127024.2, ARHGAP31-AS1, ATP5F1A, ADCY10,
AHI1, AC009093.4, SMOX, MTIF2, UFSP2, ZNF639, AC092807.3, RNASE4, ZC3H4, ENSG00000248821, LINC02288, EDRF1-DT, GPN2, DNAAF19, ORAI1, BANP, CPAP, RNASEK-C17orf49, ENSG00000218261, AC002310.4, ACSL1, PKDCC, YIPF2, AL353771.1, NGEF,
ANKRD1, RANBP9, BIRC3, NUP50, SOCS3-DT, GATAD2A, MSL1, NPC2, AC013549.3, AC073957.1, SNORA78, ENSG00000170919, CCL15, ATP8B1, AL360270.3, AL358613.2, TMT1A, HLTF, ANKS3, MYO1B, DOCK4, ENSG00000243243, NFKBID, TMEM71, AFP,
S100A2, ITGAL, SLC5A4-AS1, AP002761.2, RFX3, RPL5P24, TIGD5, COPA, CBR1, CD86, ACTA2, CAMK2D, NOTUM, ENSG00000180189, ANXA2R, AC007991.2, POP7, GCSAM, BRF1, CETN3, PIK3IP1, BCL6, SQSTM1, GNPDA2, MIMT1,
GFM2, DST, AC093627.3, TNIP1, ENSG00000255585, LHX9, AJAP1, SAR1A, SLC16A3, CFAP77, LINC00933, ENSG00000237601, KCNK12, ENSG00000228835, MIR3190, MINDY2-DT, NRIP1, PAQR4, UFD1, KSR1, CCDC68, TASOR2, GBP2, AC016405.2, TAFA2,
SLC17A8, PEG3, NR1D1, DNAI1, BMPR1A, MIR3926-2, ENSG00000263682, MROH8, CCDC9, JMJD4, EXOC2, KLHL24, CENPO, DNPH1, CYP27A1, CEBPA, EP400P1, CHDH, TMEM242, ULK4, UBE2R2, SERPINB6, AC010761.5, LINC00316, VN1R13P,
INTS12, CST5, SETD4, CSNK1G2, ABCA4, RFX2, AC100791.2, PIERCE1, MSRB1, SERPINA7, MAFK, MARCKSL1, PTK2, LINC01844, MPLKIP, SIX1, AL357033.3, MOK, OLFM1, TNPO1, PRRC2C, BDH2, TMEM33, RNF138, TJAP1,
CRIPTO, FRMD6, MED4, LOC105375878, VPS45, ZNF444, AC001226.1, NPSR1-AS1, NUDT4, LINC01091, ARHGAP26, ZNF468, ADRA1D, OCEL1, RNU7-1, QTGAL, H2AC17, CA5A, LBHD1, KCMF1, FLJ46284, NOMO3, ENSG00000257355, PSMA7, LOC105371240,
NELFCD, CD63-AS1, DTNA, SCRT1, ENSG00000278144, ENSG00000272562, MBL2, C5orf47, ZWILCH, PHKB, MIER2, ENSG00000258924, SLC38A5, ATP11C, AAAS, LUC7L3, TRIM15, FGL1, FRK, GCFC2, CPOX, AC007655.1, ADGRG6, FOXJ1, TRDMT1,
TGIF1, ENSG00000238058, ENSG00000259380, ALDH1A2, IL1RN, PARL, CLP1, TMEM179B, UBE2N, DPH5-DT, ORC4, NDUFAF5, PHLDA1, RRAGB, TMEM248, ENSG00000268163, RNVU1-34, LINC02174, AADACP1, EXD2, CD63, ANKRD20A5P, FBXO36, THAP9, SRRD,
ENSG00000256646, PRMT5, ENSG00000184220, DCK, P4HB, NQO2, MMS19, HLA-DPA1, AP4B1, HRG, RHBDD3, BCL2L1, MAZ, ENSG00000224916, AL161729.1, ITGB1BP1, FOSL2, DPY19L1, LINC01480, FRG1HP, LCA5, KIF17, PTCD3, ENSG00000260669, RAB31,
PRKCI, CPB2, NRBF2, DENND1C, TNFRSF11A, SULT6B1, ENSG00000279488, COASY, AKAP1, KIAA1586, SMIM19, HMMR, TSPEAR-AS1, CALM3, USB1, SNHG3, LATS2, SMARCA2, ENSG00000229048, NFAT5, WAC, TFRC, GTF2F2, MYO15B, SPIN4,
DUT-AS1, HSP90AB1, RAB35-AS1, KMT5C, FAM81A, RMDN2, ABCA9, ENSG00000279663, XYLB, PRR3, AC111149.2, NELFA, LGR4, ARFGEF3, AL139230.1, PPT1, LINC01393, LINC00907, EXOC3L1, SCIRT, RBM12B-DT, AC005632.3, AP001363.2, MANSC1, FRA10AC1,
PGRMC1, TMEM14B-DT, ZSCAN30, IL1B, ENSG00000244619, EPN2, CA11, CCDC192, SH3KBP1, ENSG00000272662, USP54, EWSR1, ABCC4, AC005828.4, SMC1A, TIPE1, RFFL, RRP7A, MICAL3, Metazoa_SRP, LINC01876, SIRT4, RSAD2, RRP1, KRI1,
RPL26L1-AS1, CEP55, MAML2, DCAF8, CALB1, MBLAC2, HNRNPA3, FAM21EP, ZNF501, SAA4, ENSG00000233975, MICAL2, HSD17B11, HERC5, RPS15AP29, KCTD3, RPL41, BAZ1A, SOD2, RNA5SP146, AQP3, TMEM37, ADPGK, MCPH1, SEPTIN9,
DTWD1, KCTD21-AS1, TSPYL2, FAM169A, MIR7-3HG, TMEM50A, MAP3K15, LSM11, TNK2, ENSG00000237361, SUPT5H, ENSG00000279250, C10orf90, CD164, PGRMC2, AFAP1L1, ENSG00000280017, SLC7A6, HBP1, ENSG00000218617, CLDN7, FEZF1, AP002761.4, SF3B3, LYST,
IER2, PAXIP1-DT, SLC41A3-AS1, ENSG00000244480, NOSIP, RAP1GDS1, AP5S1, TRMT10A, GPT, MRPL30, ENSG00000273004, TRADD, MDP1, H4C12, MDH1B, ARNT, P2RX7, WASHC5, CISH, SCN9A, AC008572.1, FAM117B, MARCHF9, NEK2, MS4A6A,
H2AC6, AC015912.1, CTTN, AKT1S1, RNASEH2C, CBS, TRIB1, ENSG00000267174, LINC01547, WDFY1, SEPSECS, CHRNB2, FBXO34, ENSG00000259750, ENSG00000280987, ITIH1, C3P1, ENSG00000226441, AC063962.1, RSF1, HERPUD1, ADSS2, AC022784.6, ITGB1BP2, TSPAN1,
ENSG00000232334, COA1, CADM2, RN7SL38P, LOC105378289, TXNDC11, CPD, AL133260.2, PITPNC1, PSMA5, OXR1, DAPP1, ENSG00000220412, RAB12, ACOT2, RGS5, LINC01671, DLST, NKIRAS1, USP40, SNHG19, NUDT16-DT, TMEM35B, TRMT61B, NR2F1,
GS1-204I12.4, IER3, GTF2IP4, UROS, ACO1, SDC2, ENSG00000255292, ADAP2, CD74, ENSG00000264527, TBL1XR1, IL16, AL109945.1, TRAJ12, RN7SL648P, CERS6, MAP2, SLC39A4, RGR, GINS1, PKP2, PDSS1, TBL1X, LRPPRC, SMG1P3,
SEPTIN11, CENPS, RNU5E-4P, IFT80, LEMD3, NEDD9, CCDC107, GCLM, AL353747.2, ENSG00000237027, DNAJC7, ATF6, SLC25A45, BPIFB2, CAPN7, MARK4, S100A4, COPS8-DT, RAPGEF6, RNU6-218P, DOK7, RNA5SP158, PIM1, SLC44A4, DDR1,
MCAM, MSH5-SAPCD1, SOS1, UBQLN1-AS1, GLCCI1, GALNT12, FCSK, IRF7, RAPGEF3, ENSG00000231294, LOC101928053, LOC100422188, TBC1D8, UCHL1-DT, AC243585.1, H2BC9, TTL, NUP153, IL1RAP, CLECL1P, SERPINA11, TMEM127, ENSG00000245750, FAM157A, HRCT1,
AC026461.3, AC254629.1, C8A, ERC1, LOC100128770, ENSG00000253552, FYN, DEPP1, EEF2K, CXCL13, AC106874.1, TAF1, WSB2, TMEM255A, TNS1, MSL2, PDLIM5, ENSG00000237854, CENPM, RAD21, ACBD5, NFIC, REP15, RNU6-599P, CBLC,
DNAAF3, ENSG00000271284, NFE2L2, STXBP2, DDX11, NSL1, TEX30, NLRC4, MRPS31P5, SPCS1, SLC50A1, LINC01708, ENSG00000280367, PRSS2, SEC11A, CCL20, EGOT, TMEM179, RN7SK, PCNX4-DT, LINC02909, POLR2J, CLN6, ENSG00000258504, TMEM198B,
MDH2, CPNE8, ARK2N, TGFBR3, ENSG00000253852, NHSL1, CYRIB, HSPA1A, AC118553.1, CCDC83, ENSG00000218175, AC124861.1, MVB12B, BRD9P1, RRP12, ARHGAP42-AS1, DNAJB12, SRARP, NFIA, ZNF688, PDK4, PIP4K2B, TMCC3, SACK1D, RNU5E-1,
ENSG00000258256, PRKRA, AC005618.1, AP3B2, C12orf60, MSANTD2, DSC2, AL034428.1, ENSG00000225415, IL13RA1, DDX54, EXOSC6, TARDBP, KANK2, ZBBX, NDFIP2-AS1, AP001781.1, RMND5B, RAI14, ZNHIT2, TCAF1, DESI1, NEAT1, INHA, ENSG00000246250,
EARS2, INHBE, MPHOSPH6, MCM7, ZBTB10, CHMP2B, AHCYL1, BAZ2B, ENSG00000282682, RNA5SP237, PDCD6, NBPF25P, MTSS1, HNF4A-AS1, SPOCK2, TM4SF5, EPS8, UICLM, DAP3, SNORD15A, ENSG00000283321, AL355870.1, PTPRG, RPS23P5, TDRD7,
CEACAM16-AS1, RNF166, SMIM29, SCRIB, IGDCC3, ATPSCKMT, UXT, CCNG2, CTDSP1, H3C12, APOL1, ALDH3A2, GPR158, EIF2AK4, ARHGAP25, ZNF709, FDFT1, GNPNAT1, PHACTR2, PKP4, PDXDC2P-NPIPB14P, GPN3, ALG11, RRBP1, KLHL20,
CTSC, CBFA2T2, DRAP1, AP000786.1, SLC35E2B, ENSG00000280057, EVL, CCZ1, RBSN, RPS9, ACTN4, PLCXD2, USP48, MAPK1IP1L, TCTN1, RPS15, MYOM1, UBAC2, ENSG00000250678, HNF1A, ZNF182, TTC27, NTNG1, CLCN7, ALOX12B,
DLGAP1-AS6, NOTCH4, RNF225, SNHG25, SF3B1, TMEM14C, CIT, ENSG00000228839, RTTN, ENSG00000212978, ENTPD5, CLIC5, EIF3B, FGD6, U2SURP-AS1, ENSG00000264070, ENSG00000259078, FCHSD2, B3GALT6, MIR4999, SNHG11, RMRP, RPS7P1, RAD52, RUSF1,
ENSG00000273106, CHPT1, KLLN, RND1, AUTS2, TMED1, SELENOT, MEGF8, MRPS2, CAPZA2, TSEN15, ENSG00000234811, ALDH7A1, LINC02458, PMS2, AC022511.1, AL050320.1, SFT2D1, ZDHHC2, SLC36A4, IST1, CHMP3, ARHGEF39, ENSG00000230952, EPB41L2,
FHL2, BCAS4, ARID1A, FAM187A, TRIQK, SLC39A7, HTR5A, C11orf98, RPS16, RPL31P24, TMF1, AL354892.2, MTF2, GLUL, PARP12, LRIG1, GPR17, RGS9BP, DNAJC19, BCO2, KARS1, COPS7A, ARHGAP12, RUFY1, UBAP2,
SLC60A2-DT, RNVU1-15, PARP16, SMAD3, SEPTIN6, GLYR1, ABCF2, AL162311.3, IL6R, EZH1, AP005329.3, GHET1, RNU6-874P, SLC23A1, PHGDH, MIA2-AS1, MEIS2, DOCK6, SUGP2, NQO2-AS1, AL353581.1, AP005203.1, FOXN3, CCDC85C, SERHL2,
FEM1C, SMAD6, CDK3, ADGRG1, ETNK1, VGF, AC145285.3, RPL22, ENSG00000233780, SETMAR, HERC2P2, TBC1D22A, LOC124903387, LINC01511, ENSG00000271443, ENSG00000261071, AL354892.1, ENSG00000239445, ENSG00000260352, ZAP70, AC009269.5, STX18, N4BP1, KLF6, RPL5,
UQCRC2, HPX, HAPSTR1, SPRING1, CISD2, PDHX, GPHRA, SNAP47, ABALON, SULT1C2, BMF, ENSG00000254929, PCSK4, LINC01635, RPL3, GGCT, AC114956.3, RSPH14, ANKMY2, MIR5707, APOLD1, CLEC18C, PARD6G, KLF11, POLR1H,
FGGY, ENSG00000262304, TUBB3, LIN54, MYH9, AL160004.1, C2CD4D, LOC100505985, LOC124900275, ENSG00000230918, NET1, MAPK6, GLMP, EIF4A2, SWAP70, SNORA60, SLC39A8, MIR5091, MAT2A, RXRB, ENSG00000236591, CFAP65, CORO7, NUP50-DT, MRPL13,
WEE2-AS1, NHLRC1, ACADM, LOC729732, PLEKHG3, MIR5087, MVD, SMARCAD1-DT, SNX27, AC098850.2, IGFALS, SLC37A4, AC008280.3, FLNC-AS1, USP4, EMILIN2, TAFA5, SNX7, ENSG00000256594, AMD1, ENSG00000280139, KDELR1, RNVU1-14, ITGB6, AC022400.4,
AC073842.2, PDZK1, SUSD2, GAS7, SPHK1, PRNP, PARK7, PKP4-AS1, RNF208, AP1AR, LINC01126, SRCIN1, TMEM86A, ZBTB37, HMOX1, LINC02965, TMEM167B, ARPC1A, P2RX4, WDR36, LOC100131496, PPARD, PRSS27, TMBIM6, SAMD4A,
SESN2, DMGDH, EBI3, OSBPL10, ZBTB41, ENSG00000215067, SYNE1, CUEDC1, IL12A, MLF2, SPATS2L, MTCH1, NEK7, UBE2D3, ANKRD55-AS1, ANKRD55, MARF1, ENSG00000275674, LINC02454, ENSG00000260519, AC009560.1, ENSG00000246889, CENPV, SYN1, ZFYVE28,
BRIP1, ENSG00000259709, ENSG00000270753, AC093503.1, OIP5-AS1, MIR148A, PTPRK, THAP6, TOM1, LOC124904890, BATF, SLC35D4, TAF6, PTPN14, AC010327.5, IDH3B, SNX10, CYB561D2, ENSG00000254871, ENSG00000229599, GNL3, HEXIM1, STK35, IDS, TRAM2,
SNORD60, ZFYVE16, LOC112267969, STK32C, AL360268.2, MYO9B, GPCPD1, LINC02028, KREMEN1, GLTPD2, ZNF799, MIR4317, TRAJ28, RUFY2, NACA, ACVR2A, NR1H2, LIPA, SLC13A3, EBPL, TXNRD2, LOC105374308, ETFBKMT, DOK4, LOC102723324,
VMP1, AL136376.1, PTEN, ADM, MIR1273C, RASSF5, ARHGEF28, TP53INP1, GSTO1, IDO1, TPH2, SLC39A3, SORT1, SKIL, U2SURP, KDM1A, ORM2, ENSG00000259251, BTNL12P, ZC3H12A, SERPINA10, DRC7, LINC01820, SBNO1, ZFAND3,
SOCS1, ARID5B, SAXO2, ENSG00000214533, FBXL18, RNU7-27P, ENSG00000229666, SREK1IP1, SORL1, RN7SL684P, BSG, MS4A1, AC097532.2, AC073263.2, LOC105372705, ANO10, SLX9, FITM2, ENSG00000259699, SLBP, DDX41, BIRC2, MIR375, ENSG00000255254, RITA1,
ACSS3, RXFP4, CCDC150, PROX1, KLHL11, FN3KRP, YAP1, CLTC, DHRS13, SNAI3-AS1, B3GALNT2, ZEB1, RHBG, LMNA, DAPK2, SNRPD3, AC010976.1, HS3ST2, CPN2, SGPL1, STX16-NPEPL1, FRG1-DT, MIR145, SULT1E1, CASP8AP2,
NDUFC1, AC211476.2, LOC101928008, GYS1, ESYT1, NTMT1, TRAJ27, LMO4, TGFBR2, COG1, MKRN2, VEZT, AL356309.2, ABCF1, BUD13, MIR5197, ENSG00000271040, ZNF443, ENSG00000259943, TG, RGMB, ENSG00000272162, NR2F6, NFATC1, TFF3,
ENAH, EPOR, PDXDC1, SLC39A12-AS1, FBXL8, GNAS, ENSG00000273259, CHLSN, ESYT3, STX18-AS1, ENSG00000277653, CASP3, USP7, NEU3, EPO, AL390816.1, AL731684.1, RNU2-63P, EMID1, UGT2B11-AS1, DNMT3A, MPPE1, ENSG00000280331, UBE2D2, CEBPA-DT,
GMFB, LGALSL, CTSA, TMCO6, ENSG00000243583, GPBP1, ENSG00000249540, FMNL3, NT5C2, EBF4, ENSG00000243694, AL390294.1, SNORD54, MTBP, ENSG00000146147, RN7SL521P, BCL2L11, RNU1-19P, LCN12, TMEM138, PDE11A, ZNF562, AC091180.5, NHP2, ZNF271P,
ENSG00000213486, SSR1, NEDD4, PSMC4, SULT2A1, MRFAP1, UCHL1, SLC5A10, ASGR1, ENSG00000172014, NDUFAF1, PI4KAP1, FGF11, RBPJ, NPRL2, ACKR2, KRABD5, CDKN2B-AS1, ENSG00000223398, PIGM, IQCH, SEPTIN10, AGPS-DT, GLUD1P2, DISC1,
ENSG00000252409, FBN1, PLPP6, TRAK2, COMMD6, TSFM, ENSG00000262801, MIR4453HG, TOP3B, ZNF773, ACBD4, GNS, HPN, SUCLG2-DT, TRIM13, SCAT8, ZNF575, TTR, COQ10A, ABCG1, AARS2, STAG1-DT, TSEN54, CASP10, HMGA1,
AC005224.1, CHD1L, SNAP25-AS1, ALDH4A1, USP36, AL161937.1, SNHG32, MIB1, INKA2, FAH, AC145285.2, EPCAM, TRGC2, ZNF331, ENSG00000259409, AL157400.5, PTGES3L-AARSD1, GMDS-DT, ARL1, CEP128, ENSG00000230641, PLEKHM3, ZNF48, SIX5, RUVBL2,
IRF2-DT, TIMMDC1, AP001172.1, XPOT, AC093512.1, ENSG00000274985, ENSG00000227036, STAT4, DTD1, ATG5, EZR, CLIP1, ARPC4, SERPINF2, CYP2J2, GRM1, LOC124904631, ZNF2, SAC3D1, TXNDC15, ATG3, MCAT, ASPH, LOC284788, CIB4,
NANOS1, AL356310.1, TPGS1, CNKSR3, ST6GAL1, GGT1, IFT52, ACTB, APOC2, ENSG00000278951, AFF1, SEC22B, LINC01569, TARS2, RPN2, OSBP2, LINC01767, AGK, TMEM219, ENSG00000254638, LINC01770, RN7SL293P, RPL37, ADCY7, TMCC1,
SYNE3-AS1, WASHC2FP, MRPS11, PHF11, PTOV1-AS1, FGA, RNU6-317P, PPCDC, PPIG, RNASE11, WDR20, ENSG00000197099, IQSEC1, DCDC1, HSPA5-DT, FLOT2, KCTD14, LINC01128, TMED10, ENSG00000237298, LOX, PRMT1, ACOT6, POU6F2, ACTR3,
ORC3, RANBP2, ENSG00000246334, AP4S1, RPSAP54, SPART, AL157400.3, GLRX3, ZNF296, GTF2A1, U8, ENSG00000225642, LDHD, SLC38A7, ENSG00000197670, ZNF232-AS1, PHRF1, GBP4, PSRC1, HIP1, UBE2D1, ENSG00000270084, ARL6IP5, PCOLCE, DUSP6,
DIDO1, HYAL2, MYO1E, ENSG00000267084, RGMB-AS1, TMEM150B, DEPDC7, PGC, HNMT, ENSG00000259060, NXN, MBTPS2, ENSG00000258633, ENSG00000262772, CBFB, UCHL5, CPEB4, OPRM1, CRACD, RESF1, BCAP31, MCC, ENSG00000223546, ENSG00000275981, SOWAHB,
ANXA5, TIMM29, PDS5A, RBM23, DNAH14, NIBAN1, ERN1, FADS1, PPP2R2A, DUSP10, ENSG00000277465, MACROD1, HNF1A-AS1, CREB5, SHLD2, RETSAT, PUM1, PAX8, ENSG00000283196, TMEM259, KCNIP2-AS1, STIP1, PPARGC1A, DNLZ, ECE1,
PTGES3P4, LY86, AC019193.2, GTPBP3, FBXO33, SHC2, APBB1, ADSS1, CYP3A43, KRTAP3-1, AL354861.3, FST, ENSG00000272277, UBR3, TLE3, Z93930.3, AC087239.1, ZC3H10, CENPN, EEF1AKMT2, DDX42, DPF1, KANK1-AS1, LOXL4, APOBEC3D,
TNS2, SLPI, PPP1R8, ACAA1, SERINC5, ENSG00000248161, ZNF263, PAFAH1B3, KPNA1, AC118658.1, PFDN4, MPND, RPP14, ICAM1, GFM1, POM121, RICTOR, RGS14, WDR26, KIN, ANTXR2, BTBD16, ATP5F1C, POLQ, MIA3,
AL136131.3, DSCR9, AK4, AGPS, MAPKAP1, RGS20, COPS8, CUL1, SMARCA5, SCYL1, IER5, RNF146, SMC6, AC015917.2, SNRPD1, RNA5SP60, DDX59, AC016773.1, KCNB1, RSU1, AC008035.1, MIR4470, LINC01890, CYP24A1, SNX18,
ZNF503-AS2, ENSG00000261227, IDUA, MYDGF, RAP1GAP, ENSG00000279742, LOC105375992, PIWIL2, ENSG00000248461, DGUOK, ENSG00000249262, TIE1, UNC5C, TMC4, GNB1, AP003306.1, CCL16, ENSG00000258474, STAM2, KCTD11, POC5, UMODL1, SH3YL1, KIF12, ATP13A4,
ENSG00000268061, POLR1HASP, TVP23B, CXCL8, SYN3, SCGN, LINC02541, AC114271.1, PANK1, SUPT3H, ENSG00000265257, HAL, LOC105372988, N4BP2L1, TCIRG1, HOXA4, POGK, ADAM17, AC007881.3, AMBRA1, LOC105371773, UBXN2B, AC024581.1, TNFSF13, HIVEP2,
SPPL3, PHF12, HAAO, KPTN, BCAN-AS2, ALDH3B1, NALT1, NCOR1, COX10, NKPD1, GABRE, UBE2V2, RUNDC3A, IFT56, AF230666.1, PSMD4, SLC2A9, NUDC, TRIM50, GRAMD2B, NDUFA12, ENSG00000237137, MYO15A, DNAH7, CLDN14,
MINDY2, SBF2, AC078962.3, ZMIZ1, RSPH10B, AC006058.3, TMEM98, ASAP2, SLC2A9-AS1, HDDC3, REPIN1, PTGES3, ACAP3, ARHGAP44, AC010198.1, SNORD43, FNDC3B, AP003119.3, INO80B, PMFBP1, TK2, UGT2B7, RPS26, ENSG00000256159, SORD2P,
KIF22, LOC124907725, DNAJC25, FBXO11, TRPV3, ENSG00000202360, DGKQ, ENSG00000266117, CAPN8, CD276, RPH3A, PEBP1, ARSB, DDB2, NOXA1, RPS2P37, AC114956.1, NEURL2, TRAPPC9, CENPA, TSPOAP1, TLE6, NOL11, CLIC1, CCDC92B,
LINC01140, USP38, RCC1, AC002128.2, MAN1A1, GREB1, IVD, COL4A2, FGB, PGAM5, LONP2, RNASE6, MRPL45, ANKRD12, ENSG00000258653, ID1, MSH5, SLC25A18, ENSG00000261471, TUBGCP3, EHD1, AKIP1, TMEM250, ENSG00000254275, FLT3LG,
CD55, ARHGDIB, ENSG00000228816, ENSG00000272104, ALB, RSRC2, TJP2, HPCAL1, GCNT2, THOC5, DAB2IP, MOCS3, HELZ2, SERPINA3, DNAJC28, UBR5, C4BPA, SLC20A2, DAGLB, UMPS, ANKRD13C-DT, SYNE4, TGS1, ENSG00000197943, MNT,
STIM2, GET3, SLC12A4, NARF-AS2, CCDC92, SLC35D2, SNHG17, MIR4674, MTUS1, ENSG00000259702, TLR3, COPS5, ITIH4, TACO1, DISP3, EVI2B, MCF2L2, ENSG00000228274, ENSG00000124224, NUP54, ZC3H7A, UGT2B4, AGMAT, ENSG00000275406, CBX4,
NR4A1, SEPTIN1, SUB1, RNY1P8, ZNF341, SLC7A5, ZNF420, FUNDC2, IVL, ALPK2, HMGN3-AS1, FBXO38, WASL-DT, ENSG00000237797, Y_RNA, SPTBN1, PER2, C2orf69, ENSG00000225640, MSRA, LOC124903956, CHI3L2, NOX5, HRH3, KNTC1,
TM4SF4, ALG1, MIR3154, PNISR, ENSG00000223745, LRRC37A3, ENSG00000279684, SEC13, LYRM9, FKTN-AS1, LOC101928894, APOB, AC012368.1, ZNF84, CCN1, GNL1, AP001025.1, EIF4G2, NPPA-AS1, ENSG00000262810, ENSG00000253618, TGILR, AC099541.1, SHANK2, STAMBP,
LOC105371734, RBM47, P2RY12, MRPL28, SNRPB2, HEG1, SLC5A3, MIR3189, LUC7L2, GGCX, LINC01285, FSD1, TRIM24, FTCDNL1, CD274, MIR3622B, DENND4A, LRIG3-DT, CYB5B, WASL, NAGPA-AS1, PPAT, TIPRL, SYNCRIP, ENSG00000126861,
EPB41L5, ZNHIT6, FGF14, PTHLH, UNC80, NBPF15, NUDT7, ENSG00000215790, ENSG00000234350, RERE, ZNF596, SYT4, GALT, POLA2, NCEH1, CRIM1, COX7A2, TOM1L2, RPH3AL, AC005921.2, ENSG00000270243, AC005823.2, IFRD1, MIR155HG, ENSG00000280028,
HELQ, ENSG00000259641, SAAL1, TMEM238, AJUBA, RNF168, UCHL3, ENSG00000253603, ATP1B1, FANCL, VEGFA, PRLR, RCOR3, ALDH1A1, IFT74, AURKA, AC245014.1, USP12, RHOT1, MFSD12, SCAP, NBPF19, ATG4B, TMEM82, ELF1,
MRPS23, UBL3, BMERB1, AC026401.2, DSG1-AS1, LOC124904048, LPGAT1, NDUFB1, ACAP2, SNCAIP-AS3, TMEM62, ENSG00000229155, H6PD, RNF13, ENSG00000233058, AL353622.2, PPP1R13L, SLC39A11, ENSG00000273345, RNU6-728P, INPP5A, RINT1, THADA, KANSL3, ENSG00000259316,
PEA15, AC083843.2, PTPRS, MYC, TBCB, PARP10, ENSG00000238279, TACC1, NCOA3, LOC105369187, CHST13, PPP2R5C, STK3, RN7SKP152, RNASEH1, ENSG00000179362, ZKSCAN3, PIM2, CYB561A3, RETREG2, ENSG00000140650, ENSG00000258957, FAM86B1, PTPN12, ADGRG3,
TSC22D2, VCAN, LOC124900399, ENSG00000279775, NCBP3, PTBP3, GARRE1, POLR1F, KIAA0319L, LINC02015, HP, ABI2, OXLD1, CRCP, FEZF1-AS1, CNPPD1, MTCO3P47, RN7SL363P, ENSG00000270902, AC091271.1, SHC1, AC023300.1, TNRC6B, FNBP1, SUPT4H1,
ARID2, ZNF143, ARMCX5, ENSG00000273154, AL162595.2, PPP1R3C, ALDH3A1, DDX11L10, LINC02889, RNU6-1106P, ARRDC3-AS1, LRRC75B, SNX5, NKIRAS2, ENSG00000231170, HMGB2, EXOSC8, PSMD1, VWC2L, ZNF385A, TIGD2, MYL12A, TAB3, C11orf71, OGDHL,
ENSG00000260608, ZKSCAN2, KIF2C, AC068196.1, UBE2Z, GLUD1, ZMYND8, RPS4X, ENSG00000231856, RGS1, S100P, GLRX2, AC136777.1, ANXA2, ENSG00000227110, TIMM17B, ENSG00000274605, EEF1D, ENSG00000261094, AC142472.1, COPS4, AC015936.2, ZNG1E, DMTF1-AS1, ARHGAP11B-DT,
UGT2B10, TIMM13, STAT1, SYCP2L, CES1, FBXW10, NEMF, ALDH1L1, PSME4, ECT2, HINT1, ENSG00000259738, IRF2, SAFB2, PNPLA7, CFAP65-AS1, WDFY4, BPHL, CFLAR-AS1, AIF1, LINC01291, ENSG00000271538, ZNF213-AS1, TYSND1, AC073283.2,
NUDT17, AC093072.1, TAF1B, TIMM50, LRRC61, SOX9-AS1, SPRY4, RPS20, MIR5093, AC087518.1, LINC02280, APOA5, ARFGAP2, GARNL3, MAN1A2, PLAAT5, AP001160.3, NGRN, ENSG00000226580, ABCA17P, MIR3649, ENSG00000237494, MBNL3, TMEM39B, GPATCH2,
ENSG00000279320, TMEM18-DT, ENSG00000278965, ABLIM1, ENSG00000283352, PLG, HNRNPL, GOSR2, AC138123.1, BANK1, ENSG00000267036, DNAJC14, NUDT8, AAK1, RAB5IF, RARS1, CZIB, ITGB1-DT, PRXL2C, ZGPAT, SCN1A, KANK1, TSEN34, FLVCR2, FBXO3,
FBXO9, SETDB1, ENSG00000270269, CRKL, BFSP2, LINC01484, EFCAB11, RHOF, LSR, SPIN1, ENSG00000250362, C5orf63, TPD52, AC034232.2, KLKB1, ALDOC, MYL12B, PSPH, SOCS7, MIR6076, AP4M1, SIRPG-AS1, FAM228B, TAX1BP3, AL163953.1,
B4GALNT1, FSD1L, NARF, ENSG00000267280, H3C9P, AP1G2, DENND2B, SMC4, UBL7-DT, H4C16, AGAP1-IT1, RNU6-538P, SPG21, TTC39A, KLB, NHERF2, CRYBG1, SMIM15, AL807740.1, LHFPL5, CSTA, SYNJ2BP, IVNS1ABP, LINC02983, BRAF,
SLC12A1, IARS1, DDX56, SPMIP4, MAPK11, AC005280.1, TRAF6, CTSB, UBE2E1, RNU1-1, AC126763.1, PLD1, HPS4, RPAP1, AC006581.1, GGNBP2, CMTM3, ENSG00000225742, PLEKHG5, AC114401.1, CPNE2, TXNDC5, ANKRD17, STAB1, FRS3,
CD101, ZNF609, LOC124900562, LOC642474, ENSG00000226803, ENSG00000226355, DHRS12, ENSG00000228700, TNS3, SNTG1, BUD13-DT, ZFAND3-DT, ENSG00000159216, EFNA1, RPL9P14, TNFSF4, KRAS, ENSG00000261427, RPL14, ACSL3, CDK5RAP3, RILP, LINC02961, PTMA, STX17,
ENSG00000278953, CYP4A11, RTN4, GTF2H5, PIGU, MEMO1, SCG5, CDK6, PI4KA, IL23R, UBA5, KRTAP5-7, NDUFB4, NDOR1, SELENOP, ENSG00000227482, ENSG00000236107, AC074327.1, TTC38, TMT1B, SLC33A1, ENSG00000269153, AC092069.1, RYK, BPTF,
ENSG00000224579, SYP, HSF4, UBAC2-AS1, OTUD7B, CCNDBP1, THOC3, XKR9, NUTM1, AC005229.4, PPA2, TBC1D17, LINC03064, IKZF3, RNF128, HAT1, ERI1, ANKS4B, PRKRIP1, TM4SF19-AS1, TTC19, ENSG00000271855, ANGPTL8, AC008438.2, SRA1,
HSD17B2, WRNIP1, KIFC3, NAA20, PLIN3, SEPTIN9-DT, OBSCN-AS1, ATP2C1, ENSG00000251131, SACM1L, KRT18, AL139246.4, GUCD1, HMGB1, YBX3, AC012409.1, ESF1, TEAD4, PGBD5, UIMC1, BACC1, WASHC2A, PRDX2, MISP3, TMEM266-AS1,
TGDS, ENSG00000245322, SUMF2, DRC2, MPDZ, INTU, RNASEH1-DT, ENSG00000258404, FAM3B, TMEM70, PEX5L, ENSG00000272921, ENSG00000253582, PEX3, SUSD1, MICU1, LINC00921, REXO4, ENSG00000279283, AC036214.2, CORO2A, ANXA11, ZEB1-AS1, DUT, ARMC6,
COX10-DT, TMCO1, SVIL, KIF20B, ECE2, IFITM2, HMGN4, ENSG00000261029, CTXN2, AP001062.2, LINC01549, FILIP1L, LINC02453, DENND5B, HNF1B, ENSG00000269107, DHRS4L2, ENSG00000258325, DIP2C-AS1, CDKL5, ANAPC7, CDC42SE1, LACTB, FOXN3-AS1, CDIPT,
CCDC47, ENSG00000231187, USP30, TAF9, ABHD11, ASAH1, RAB30, ABCA6, FAT1, STC2, RAD17, ENSG00000234614, ENSG00000240216, TMX3, CCT5, AIFM2, SPACA6, SKP2, TUBA1C, AJ009632.2, PDPR, TFPI, FERMT2, APPBP2, UBP1,
C3orf86P, NSUN6, SVIP, TNIP3, MYBPC1, PPID, NOTCH1, RNASE2, WDR7, LENG9, SH3D19, ATXN7, TMEM102, ENSG00000225650, TSC22D4, ACE2-DT, ATAD2, RESP18, DCP2, DNAJC25-GNG10, ZNG1F, BCL9, HIKESHI, SMG8, USP9X,
ASCC1, FOXJ3, SAR1B, CBY1, AMN1, CHST8, AC068675.1, CCDC149, NOL9, DYNLT2B, G6PC1, SKAP2, AGFG1, ERMAP, HMGCS2, VCPKMT, PNPLA8, KIAA0232, CIMIP2C, ZDHHC8, MXI1, AC009812.1, MTFR1L, KDSR, MIR1302-3,
BZW1, ENSG00000260572, AC004895.1, CAPRIN2, HPD, ZNF532, LGALS8, MYCBPAP, PLS1, CALCRL, CEP76, CDKN2C, UBE2V1P4, SP100, NQO1-DT, LOC101927609, ENSG00000238150, BSDC1, ENSG00000187534, AC091979.2, TEFM, C1QTNF12, FKBP1B, SH3GL1, ENSG00000280151,
ENSG00000260774, TXNIP, AC004908.2, OGA, AC007993.2, RNF10, RNVU1-26, FLNA, ATF7IP2, AC025048.1, SPTLC2, APOBEC3C, DLC1, TRIP12, NLRC5, POLB, AL355803.1, APTX, PTGES3L, AP005120.1, NMRAL1, YME1L1, ENSG00000233038, SNRNP70, RAF1,
ENSG00000203761, TMEM181, SNX9, NISCH, CBLL1-AS1, RN7SL635P, STYXL1, MIR1538, AC103591.3, AL160313.1, H4C3, ENSG00000229947, KCNAB2, PTPRH, ENSG00000228624, SPATA13, ID2-AS1, AL365273.1, RNF7, LUCAT1, ABCA10, TRIM7, FLJ38576, CTNS, TMC6,
ENSG00000236930, SCAND1, EEFSEC, MGAT5, DEF8, PGAM1, CLK1, ZNF221, LOC101927468, VIM, GOLGA3, ENSG00000158482, NAB2, SCTR-AS1, AC021594.2, AL513165.1, ENSG00000279368, PAXBP1, DHRS3, RO60, OMA1, OPA1, PRMT7, DR1, SH3TC1,
LSP1P4, AC027031.2, PLAT, ADH4, LTV1, CCNG1, ARMC1, KMO, UBL7, BARHL1, ENSG00000279744, SYNPO, ABCC12, RAB35, CEP120, ZNF878, SPRY1, STOML2, DDIAS, ARIH1, LINC02093, STOM, SDF4, TM4SF1, NUFIP2,
SLCO4A1, ZNF767P, SDS, TMEM237, PHACTR4, ACTL6B, ZNF572, SRPK2, ASXL1, PARD6B, STAG1, PDRG1, ENSG00000274430, WBP4, ENSG00000235010, SELENOW, LINC02614, AC011445.2, CEP250, BTBD18, MATN2, ENSG00000230695, PIP5K1B, TXNRD1, ENSG00000252204,
POLG-DT, TSEN2, MIR4713HG, CDKN1A, RREB1, ELOVL6, SULT1C4, MRPL35, LINC01003, ENSG00000233396, SH3RF1, PECR, ENSG00000253196, PKLR, HOXB5, ST6GALNAC6, ANKRD29, AKAP1-DT, PDCD7, FIBP, LOC105375781, MRPS18C, RPRD1B, AP003128.1, AC084809.1,
CNOT2, SAXO5, CDC73, MACF1, ENSG00000247324, DYNC2I1, SYNJ1, AKIRIN1, ENSG00000230438, TRIP4, ENSG00000259579, EPAS1, RHEX, MAPK8, LINC00339, ST3GAL6, KLHL38, RHOBTB2, ODAPH, ZNF341-AS1, RNU6-7, MDC1, ENSG00000214900, SDHC, XRN1,
SYNJ2BP-COX16, IPPK, AC104316.2, ENSG00000258101, SLC66A3, ZHX3, TFF1, PCMTD2, PYGL, TK1, ABHD2, INTS5, CCT6A, ENSG00000261485, C6orf47, ST6GALNAC2, H2BC17, ISL2, GADD45GIP1, ENSG00000224786, ENSG00000225442, MIR22HG, BATF2, NFATC3, AC010719.1,
ACVR1, TIPIN, MAN2C1, SSTR5, ELF2, SRSF7, MPST, UBB, AL049597.2, LINC01600, F11, CYB561D1, LOC124905119, GDF15, TWF2-DT, MRPS30, SSBP1, TET1, ATP1A1, ENSG00000263063, ENSG00000270299, F10, KAZALD1, BIN1, ENSG00000275688,
SGK1, CRLS1, ENSG00000241907, PCLAF, NHLRC4, FOXP1, VNN3P, ENSG00000279063, ENSG00000268266, ENSG00000232909, SCAMP5, P2RX6, SOWAHD, WDR86-AS1, ENTPD6, RPUSD3, KCNC3, EEF1A1P23, AC008434.1, ENSG00000215110, MTERF3, RNU4ATAC, ZFYVE9, MTMR14, GRAMD4,
GPR35, CACNA1A, POLR3D, ACOT7, ENSG00000178882, SEMA6A, PPP6R1, LINC00957, GPHRB, KYNU, EEF1A2, ARFRP1, ZNF664, MAGI1-IT1, MIR4493
